negative regulation of receptor activity
Homo sapiens, Harmonizome dataset GO Biological Process Annotations 2015

Any process that stops, prevents or reduces the frequency, rate or extent of receptor activity. (Gene Ontology, GO_2000272)

Link: http://amigo.geneontology.org/amigo/term/GO:2000272
Set type: biological process

Genes (14):
HEYL PPARGC1A PSEN1 PTPRJ SOCS5 CBLC CRHBP PCSK9 ERRFI1 FOXH1 ZFYVE28 SOCS4 ZGPAT SNX6
